Organism: Rattus norvegicus
Source: Reactome, Enrichment Map gene sets
Note: members projected from human orthologs

Genes (25):
- Kdm7a (lysine demethylase 7A)
- H3c15 (H3 clustered histone 15)
- Uty (ubiquitously transcribed tetratricopeptide repeat containing, Y-linked)
- Kdm2b (lysine demethylase 2B)
- Kdm1a (lysine demethylase 1A)
- Kdm2a (lysine demethylase 2A)
- Kdm5b (lysine demethylase 5B)
- Kdm1b (lysine demethylase 1B)
- Kdm3b (lysine demethylase 3B)
- Riox2 (ribosomal oxygenase 2)
- Kdm5a (lysine demethylase 5A)
- Kdm4d (lysine demethylase 4D)
- H4c1 (H4 clustered histone 1)
- Kdm3a (lysine demethylase 3A)
- Kdm5d (lysine demethylase 5D)
- Arid5b (AT-rich interaction domain 5B)
- Kdm4b (lysine demethylase 4B)
- Kdm5c (lysine demethylase 5C)
- Kdm4c (lysine demethylase 4C)
- Kdm4a (lysine demethylase 4A)
- Phf8 (PHD finger protein 8)
- Phf2 (PHD finger protein 2)
- Kdm6b (lysine demethylase 6B)
- Jmjd6 (jumonji domain containing 6, arginine demethylase and lysine hydroxylase)
- Kdm6a (lysine demethylase 6A)

Pathway: HDMs demethylate histones
Identifier: R-RNO-3214842.1
